GO term: response to hypoxia
Species: Canis lupus familiaris
Database: Gene Ontology annotations
Description: Any process that results in a change in state or activity of a cell or an organism (in terms of movement, secretion, enzyme production, gene expression, etc.) as a result of a stimulus indicating lowered oxygen tension. Hypoxia, defined as a decline in O2 levels below normoxic levels of 20.8 - 20.95%, results in metabolic adaptation at both the cellular and organismal level.
Identifier: GO:0001666
Synonyms: response to hypoxic stress; response to lowered oxygen tension
Parent terms: is a response to stress; is a response to decreased oxygen levels
Child terms with annotated genes: detection of hypoxia (1); cellular response to hypoxia (46)
Aspect: biological process
Evidence codes: IBA biological aspect of ancestor; IEA electronic annotation; ISA sequence alignment; ISS sequence or structural similarity

Genes annotated directly (2):
- VEGFA (vascular endothelial growth factor A): involved in, IEA; ISS; IBA
- KCNMA1 (potassium calcium-activated channel subfamily M alpha 1): involved in, IEA; ISA PMID:8973172

Genes annotated directly: involved in, IEA (40):
EGR1, SRF, EGLN2, TGFB3, USF1, DDIT4, ALAS2, SMAD4, MYOCD, UCP2, AJUBA, PLEKHN1, EP300, NOS1, TGFB2, ALKBH5, CHRNB2, TH, CHRNA4, CBFA2T3, ASCL2, RYR1, ITPR2, MT-III, FUNDC1,
PLOD2, COXFA4L2, HMOX2, CLDN3, CITED2, ARNT, LONP1, ADA, CIAO3, EGLN1, PML, WTIP, TM9SF4, LIMD1, PIN1

Genes annotated directly: involved in, IBA; IEA (5):
- VEGFB (vascular endothelial growth factor B)
- VEGFC (vascular endothelial growth factor C)
- VEGFD (vascular endothelial growth factor D)
- PGF (placental growth factor)
- MMP2 (matrix metallopeptidase 2)

Further genes annotated to more specific terms (39):
ACAA2 ADO ANGPT4 AQP1 ATF2 BAD BBC3 BNIP3 EGLN3 EPAS1 FABP1 FAM162A GATA6 HIF1A HIF3A HYOU1 LMNA MDM4 MTOR NDRG1 NFE2L2 NGB NKX3-1 NOP53 NOTCH1
OPRD1 P4HB PDK1 PDK3 PGK1 PINK1 PMAIP1 RGCC SFRP1 SLC8A3 TERT TGFB1 TWIST1 ZFP36L1
